Organism: Homo sapiens
Source: miEAA, NPInter mature

microRNAs (34):
- hsa-miR-1322
- hsa-miR-875-3p
- hsa-miR-935
- hsa-miR-1272
- hsa-miR-767-3p
- hsa-miR-18b-3p
- hsa-miR-383-5p
- hsa-miR-4284
- hsa-miR-107
- hsa-miR-373-3p
- hsa-miR-449b-3p
- hsa-miR-3120-3p
- hsa-miR-29a-3p
- hsa-miR-449a
- hsa-miR-155-3p
- hsa-miR-367-3p
- hsa-miR-1321
- hsa-miR-103a-2-5p
- hsa-miR-1182
- hsa-miR-616-3p
- hsa-miR-378a-3p
- hsa-miR-18a-3p
- hsa-miR-512-3p
- hsa-miR-448
- hsa-miR-129-2-3p
- hsa-miR-1262
- hsa-miR-34a-3p
- hsa-miR-2052
- hsa-miR-34c-3p
- hsa-miR-371a-3p
- hsa-miR-101-3p
- hsa-miR-499a-3p
- hsa-miR-624-3p
- hsa-miR-4270

microRNA set: HTR2A
